Organism: Mycobacterium tuberculosis H37Rv
Source: iModulonDB, dataset modulome
Method: independent component analysis of an RNA expression compendium
Expression variance explained: 0.67%

Member genes:
- Rv0839: hypothetical protein [Secondary metabolites biosynthesis, transport, and catabolism]
- leuD (Rv2987c): 3-isopropylmalate dehydratase small subunit [Amino acid transport and metabolism]
- leuC (Rv2988c): 3-isopropylmalate dehydratase large subunit [Amino acid transport and metabolism]
- Rv2989: transcriptional regulator [Transcription]

iModulon: Leucine Related iModulon
Function: Manually annotated iModulon with gene related to leucine metabolism
Category: Amino Acids
Overlap with the known regulon: precision 20%, recall 50%
